astrocyte activation (GO:0048143)
Homo sapiens, miEAA, GO Annotations indirect mature

microRNAs (154):
hsa-miR-490-5p, hsa-miR-3120-3p, hsa-miR-335-5p, hsa-miR-452-5p, hsa-miR-4312, hsa-miR-6741-5p, hsa-miR-1915-5p, hsa-miR-10a-5p, hsa-miR-197-5p, hsa-miR-106a-5p, hsa-miR-190a-3p, hsa-miR-297, hsa-miR-655-3p, hsa-miR-520g-3p, hsa-miR-548az-5p, hsa-miR-15b-5p, hsa-miR-1229-5p, hsa-miR-520h, hsa-miR-7111-3p, hsa-miR-500a-5p, hsa-miR-3924, hsa-miR-548e-3p, hsa-miR-548ad-3p, hsa-miR-16-5p, hsa-miR-4455,
hsa-miR-4786-5p, hsa-miR-4795-5p, hsa-miR-4698, hsa-miR-374c-5p, hsa-miR-3132, hsa-miR-1276, hsa-miR-574-5p, hsa-miR-6886-3p, hsa-miR-24-3p, hsa-miR-497-5p, hsa-miR-3672, hsa-let-7a-2-3p, hsa-miR-548a-3p, hsa-miR-4772-3p, hsa-miR-3714, hsa-miR-3606-5p, hsa-miR-579-3p, hsa-miR-29b-3p, hsa-miR-548s, hsa-miR-1910-3p, hsa-miR-3908, hsa-miR-5582-3p, hsa-miR-6838-5p, hsa-miR-3620-3p, hsa-miR-181b-5p,
hsa-miR-455-3p, hsa-miR-302b-5p, hsa-miR-545-5p, hsa-miR-27a-3p, hsa-miR-1260b, hsa-miR-3616-5p, hsa-miR-155-5p, hsa-miR-935, hsa-miR-424-3p, hsa-miR-125a-5p, hsa-miR-4796-3p, hsa-miR-8485, hsa-miR-5696, hsa-miR-548ar-3p, hsa-miR-548t-5p, hsa-miR-938, hsa-miR-518a-5p, hsa-miR-6864-3p, hsa-miR-583, hsa-miR-511-3p, hsa-miR-4527, hsa-miR-5000-5p, hsa-miR-20a-5p, hsa-miR-5093, hsa-miR-195-5p,
hsa-miR-6504-3p, hsa-let-7g-3p, hsa-miR-6503-5p, hsa-miR-874-3p, hsa-miR-5584-5p, hsa-miR-944, hsa-miR-2276-3p, hsa-miR-196a-5p, hsa-miR-3609, hsa-miR-1283, hsa-miR-562, hsa-miR-224-3p, hsa-let-7d-5p, hsa-miR-6881-3p, hsa-miR-548f-3p, hsa-miR-3677-5p, hsa-miR-5011-5p, hsa-miR-6818-5p, hsa-miR-5010-3p, hsa-miR-3688-3p, hsa-miR-34a-5p, hsa-miR-130a-3p, hsa-miR-377-3p, hsa-miR-424-5p, hsa-miR-98-5p,
hsa-miR-423-3p, hsa-miR-143-3p, hsa-miR-520c-3p, hsa-miR-8068, hsa-miR-567, hsa-miR-3662, hsa-miR-298, hsa-miR-106b-5p, hsa-miR-147a, hsa-miR-125b-5p, hsa-miR-19a-3p, hsa-miR-3926, hsa-miR-532-3p, hsa-miR-4709-3p, hsa-miR-302d-5p, hsa-miR-664b-3p, hsa-miR-484, hsa-miR-4793-5p, hsa-miR-548q, hsa-miR-17-5p, hsa-miR-6511a-5p, hsa-miR-26b-5p, hsa-miR-548ah-5p, hsa-miR-1238-3p, hsa-miR-183-5p,
hsa-miR-187-5p, hsa-miR-573, hsa-miR-6073, hsa-miR-203a-3p, hsa-miR-522-3p, hsa-miR-328-3p, hsa-miR-670-3p, hsa-miR-3157-3p, hsa-miR-187-3p, hsa-miR-4495, hsa-miR-6502-3p, hsa-miR-222-3p, hsa-miR-101-3p, hsa-miR-4484, hsa-miR-3919, hsa-miR-551b-5p, hsa-miR-34c-5p, hsa-miR-15a-5p, hsa-miR-181a-5p, hsa-miR-6780a-3p, hsa-miR-3646, hsa-miR-548az-3p, hsa-miR-144-3p, hsa-miR-6867-5p, hsa-miR-527,
hsa-miR-409-3p, hsa-miR-4311, hsa-miR-8063, hsa-let-7a-5p
